Organism: Macaca mulatta
Source: Gene Ontology annotations
Aspect: biological process
Evidence codes: IEA electronic annotation

Genes annotated directly: involved in, IEA (4):
- TACC3 (transforming acidic coiled-coil containing protein 3)
- CDK1 (cyclin dependent kinase 1)
- CCDC66 (coiled-coil domain containing 66)
- SETD2 (SET domain containing 2, histone lysine methyltransferase)

Further genes annotated to more specific terms (108):
- KIF4B (kinesin family member 4B)
- GOLGA2 (golgin A2)
- KIF3B (kinesin family member 3B)
- CENPA (centromere protein A)
- PRC1 (protein regulator of cytokinesis 1)
- AURKB (aurora kinase B)
- SPC25 (SPC25 component of NDC80 kinetochore complex)
- PLK2 (polo like kinase 2)
- CLASP2 (cytoplasmic linker associated protein 2)
- FAM110A (family with sequence similarity 110 member A)
- EML1 (EMAP like 1)
- WDR62 (WD repeat domain 62)
- DCTN6 (dynactin subunit 6)
- CENPH (centromere protein H)
- TUBG2 (tubulin gamma 2)
- CCDC61 (coiled-coil domain containing 61)
- MISP (mitotic spindle positioning)
- MZT1 (mitotic spindle organizing protein 1)
- ZNF207 (zinc finger protein 207)
- ARHGEF2 (Rho/Rac guanine nucleotide exchange factor 2)
- PKHD1 (PKHD1 ciliary IPT domain containing fibrocystin/polyductin)
- BCCIP (BRCA2 and CDKN1A interacting protein)
- MAP9 (microtubule associated protein 9)
- HDAC3 (histone deacetylase 3)
- ANKFN1 (ankyrin repeat and fibronectin type III domain containing 1)
- EFHC1 (EF-hand domain containing 1)
- KIF4A (kinesin family member 4A)
- RACGAP1 (Rac GTPase activating protein 1)
- ABRAXAS1 (abraxas 1, BRCA1 A complex subunit)
- CDKL5 (cyclin dependent kinase like 5)
- UBXN2B (UBX domain protein 2B)
- PRICKLE1 (prickle planar cell polarity protein 1)
- AAAS (aladin WD repeat nucleoporin)
- NDC80 (NDC80 kinetochore complex component)
- PLK3 (polo like kinase 3)
- DYNC1H1 (dynein cytoplasmic 1 heavy chain 1)
- NUMA1 (nuclear mitotic apparatus protein 1)
- RCC1 (regulator of chromosome condensation 1)
- SPAST (spastin)
- CENPE (centromere protein E)
- KAT5 (lysine acetyltransferase 5)
- WRAP73 (WD repeat containing, antisense to TP73)
- KANSL1 (KAT8 regulatory NSL complex subunit 1)
- NUSAP1 (nucleolar and spindle associated protein 1)
- PTPA (protein phosphatase 2 phosphatase activator)
- ABRAXAS2 (abraxas 2, BRISC complex subunit)
- CEP57 (centrosomal protein 57)
- PAFAH1B1 (platelet activating factor acetylhydrolase 1b regulatory subunit 1)
- DCTN1 (dynactin subunit 1)
- NUF2 (NUF2 component of NDC80 kinetochore complex)
- TACC1 (transforming acidic coiled-coil containing protein 1)
- CCNB1 (cyclin B1)
- SMC3 (structural maintenance of chromosomes 3)
- CHEK2 (checkpoint kinase 2)
- STAG1 (STAG1 cohesin complex component)
- TPX2 (TPX2 microtubule nucleation factor)
- HTT (huntingtin)
- SMC1A (structural maintenance of chromosomes 1A)
- CEP192 (centrosomal protein 192)
- SPICE1 (spindle and centriole associated protein 1)
- NDE1 (nudE neurodevelopment protein 1)
- CKAP5 (cytoskeleton associated protein 5)
- UHRF1 (ubiquitin like with PHD and ring finger domains 1)
- GPSM1 (G protein signaling modulator 1)
- RHOA (ras homolog family member A)
- MAP1S (microtubule associated protein 1S)
- MAPRE1 (microtubule associated protein RP/EB family member 1)
- PCNT (pericentrin)
- KPNB1 (karyopherin subunit beta 1)
- CEP57L1 (centrosomal protein 57 like 1)
- H9H3J4
- NDEL1 (nudE neurodevelopment protein 1 like 1)
- STAG2 (STAG2 cohesin complex component)
- PLK5 (polo like kinase 5 (inactive))
- NUDC (nuclear distribution C, dynein complex regulator)
- GJA1 (gap junction protein alpha 1)
- KIF11 (kinesin family member 11)
- F6TSW2
- ILK (integrin linked kinase)
- PIBF1 (progesterone immunomodulatory binding factor 1)
- CEP126 (centrosomal protein 126)
- KANSL3 (KAT8 regulatory NSL complex subunit 3)
- RAB11A (RAB11A, member RAS oncogene family)
- DCTN2 (dynactin subunit 2)
- BIRC5 (baculoviral IAP repeat containing 5)
- LSM14A (LSM14A mRNA processing body assembly factor)
- TBCE (tubulin folding cofactor E)
- SBDS (SBDS ribosome maturation factor)
- NSFL1C (NSFL1 cofactor)
- SPDL1 (spindle apparatus coiled-coil protein 1)
- KIFC1 (kinesin family member C1)
- ENKD1 (enkurin domain containing 1)
- RANGRF (RAN guanine nucleotide release factor)
- GPSM2 (G protein signaling modulator 2)
- A0A1D5R4G6
- AURKA (aurora kinase A)
- CDK5RAP2 (CDK5 regulatory subunit associated protein 2)
- ZW10 (zw10 kinetochore protein)
- TACC2 (transforming acidic coiled-coil containing protein 2)
- PLK1 (polo like kinase 1)
- KIF23 (kinesin family member 23)
- ARHGEF10 (Rho guanine nucleotide exchange factor 10)
- STIL (STIL centriolar assembly protein)
- CFAP100 (cilia and flagella associated protein 100)
- KIF2A (kinesin family member 2A)
- ITGB1 (integrin subunit beta 1)
- DLGAP5 (DLG associated protein 5)
- CLASP1 (cytoplasmic linker associated protein 1)

GO term: microtubule cytoskeleton organization involved in mitosis
Any microtubule cytoskeleton organization that is involved in mitosis.
Identifier: GO:1902850
Synonyms: microtubule cytoskeleton organisation involved in mitosis; microtubule dynamics involved in mitosis
Parent terms: is a microtubule cytoskeleton organization; is a mitotic cell cycle process
Child terms with annotated genes: mitotic spindle organization (87); establishment of mitotic spindle localization (30)
